positive regulation of fibroblast apoptotic process
Macaca mulatta, Gene Ontology annotations

Any process that activates or increases the frequency, rate or extent of fibroblast apoptotic process.

Identifier: GO:2000271
Parent terms: is a positive regulation of apoptotic process; is a regulation of fibroblast apoptotic process
Regulates: positively regulates fibroblast apoptotic process
Aspect: biological process
Evidence codes: IBA biological aspect of ancestor; IEA electronic annotation

Genes annotated directly (2):
- STK17B (serine/threonine kinase 17b): involved in, IEA; IBA
- STK17A (serine/threonine kinase 17a): involved in, IEA; IBA

Genes annotated directly: involved in, IEA (4):
BCL2L11, SFRP1, BTG1, TP63
